# stereocilium coat

Organism: Macaca mulatta
Source: Gene Ontology annotations
Aspect: cellular component
Evidence codes: IEA electronic annotation

A glycocalyx on the the endolymphatic surface of a cochlear hair cell that coats the external surface of each stereocilium and maintains a small distance between adjacent stereocilia in the bundle.

Genes annotated directly (1):
- PKHD1L1 (PKHD1 like 1): located in, IEA

Identifier: GO:0120234
Synonyms: stereocilium glycocalyx
Parent terms: is a glycocalyx
